Transcription factor: TBPL1 (TATA-box binding protein like 1)
Species: Homo sapiens
Database: ChEA3, GTEx co-expression library
Content: the 300 genes whose expression follows the factor's most closely across GTEx samples

Co-expressed genes (300):
PDZD9, CCDC62, SPATA16, PABPC3, MARCHF11, SPATA4, ZPBP, ROPN1L, SLCO6A1, ADAM30, SLC9B1, PPP3R2, CFAP206, TPD52L3, PPP1R2B, LDHC, GK2, C2orf42, MAEL, CCNA1, ADAM32, SPA17, ANKRD7, TTC29, HSF5,
SPATA17, HDGFL1, EFCAB5, CATSPERT, BRDT, ADAD1, ROPN1B, CCDC136, PAPOLB, ROPN1, CCDC83, CMTM2, C1orf94, RNF32, KDM4D, LRRIQ3, RNF113B, DEUP1, MCHR2-AS1, CCDC42, RPGRIP1, AGBL5, LRRC27, GTSF1, PIH1D2,
MIR663AHG, GKAP1, PDHA2, TMEM225B, ZFAND4, CT62, CFAP184, DRC2, CDKN3, ODAD4, ZPBP2, ADAM18, DDX25, CFAP53, IL13, SSMEM1, CFAP210, CCDC110, FAM170A, DRC5, UBE2L5, C11orf65, PRPS1L1, SOX30, SPATA33,
SPATA22, DYNLRB2, TMPRSS12, LCA5L, SAMD15, LINC00301, TKTL2, TSACC, CHCT1, ACRBP, IQUB, LINC02901, SPDYA, PFN4, SPACA1, DYDC1, MORC2-AS1, ADAM2, RPL10L, BTG4, C4orf17, TCP10L, SPINK2, SEPTIN12, MROH2B,
FAM186B, ACRV1, NUP210L, GRK4, PRKACG, MGAT4D, CCDC87, RBMXL2, RIBC2, CCDC158, CCT6B, SHCBP1L, ERICH6, BOD1L2, LINC01304, LINC01210, TMEM202, TTLL5, LINC00690, DAB1-AS1, CALR3, DNAAF8, TTLL13, PHF7, TSBP1,
TCP11, ODF2, SUN3, F11-AS1, TEKT3, DRC10, STARD6, BIRC8, SPATA31G1, RFPL3S, YBX2, SPESP1, C9orf43, EQTN, CCDC157, REC114, CATSPERZ, SPATS1, ACR, TBL2, TULP2, TSGA10, CCDC89, KCNU1, PGK2,
ADAM29, C16orf95, ABCA17P, CABYR, GPR137, KRT18P55, BOLL, ZC3H11D, ASB17, DSCR8, USP29, CAGE1, LRWD1, GGN, EID3, ACTRT3, MARCHF10, UBE2U, REXO5, POU5F2, LYZL1, KIF9, COIL, LINC01191, GALNTL5,
HSF2BP, RNF148, PRSS54, LIAT1, RGPD4-DT, RSPH6A, AURKC, LEF1-AS1, C1orf56, PHKG2, SMAD1-AS2, DDI1, LYZL2, ZC2HC1C, EFCAB6, CETN1, GK3, SPACA7, ABHD1, NT5C1B, CATSPERG, TMCO2, IGSF11-AS1, ERICH2, AKAP3,
CATSPERE, DRC7, MFF, LRRC73, WDR87, KIF2B, CASC16, C1orf185, RGSL1, KLHL10, FTMT, TRIM36, TERB2, FAM229B, IZUMO4, KRABD1, GOT1L1, SMG7-AS1, TEX55, PHACTR2-AS1, MRGBP, RPL39L, CIMIP6, KIF4B, DNAJC5G,
CCIN, PIAS2, INSL6, DDX20, CCER1, ZMYND12, LINC00347, SIGLECL1, CATSPERD, SYCE3, CFAP107, TSSK4, TSGA13, SAXO1, DBIL5P, LINC01815, C12orf42, COX8C, LINC00567, SLC6A16, SPMIP4, SRPK2, FAM228A, TBATA, LINC00879,
LINC00635, FAM217A, GRM7-AS3, SPATA31F1, MEA1, RBAKDN, STKLD1, PDCL2, PLCZ1, CMTM1, APH1B, C16orf96, ZMYND10, HIGD2B, TEX30, LRIT1, PRC1-AS1, TMEM225, PPM1G, CFAP97D1, DAW1, TESMIN, LINC01872, SUN5, LRRC36,
PRSS55, FNDC11, CIMIP4, AXDND1, CCDC7, LINC00658, PCYT2, DCC, LINC00837, RAB11FIP5, LINC01016, SSX2IP, H3-5, TEX35, DIAPH3-AS1, LINC00927, CCDC169, LRRC18, CRISP2, NUTM1, LINC01553, TMCO5A, GLIPR1L2, GJA8, SYCE1
